Organism: Homo sapiens
Source: KEA3, ARCHS4.coexp library
Content: genes co-expressed with the kinase across public RNA-seq samples

Co-expressed genes (300):
ABCB9, ACBD7, ADAM20, ADAM29, ADAMTS7P4, ADGRD2, AFG2A, AGO3, AMD1P4, AP4S1, ASPA, ATF7IP, ATP1A4, BCAS4, BNIP3P37, C2CD3, C5AR2, CA5A, CATIP, CATSPERG, CCDC122, CCDC150, CCDC191, CCDC27, CCNB3P1,
CDH18, CDKAL1, CDKL5, CFAP74, CNKSR3, CXADRP3, CYB5R5, CYP27C1, CYP3A43, DENND5B, DHODH, DISP2, DLEU1, DMC1, DPPA2P4, DRAXIN, ELOCP33, EPPIN, ETFBKMT, EXOSC6, F2RL3, FAAP24, FAM221A, FAM227A, FBXL20,
FER1L5, FNDC4, FOXL2NB, FRMPD1, FSBP, FUT1, GABPB2, GATD1, GEMIN6, GJC1, GK5, GLB1L3, GPC5, GRAMD2B, GRM6, GTF2IP7, GTF2IRD2, GYG2P1, H1-2, H1-4, H2AC12, H2AC13, H2AC17, H2AC19, H2AC21,
H2AC4, H2BC15, H2BC17, H2BC18, H2BC26, H2BC4, H2BC5, H3C1, H3C13, H3C14, H3C15, H3C2, H4C14, H4C16, H4C2, H4C4, HAP1, HCAR1, HELB, HERC2P5, HERC2P8, HYKK, IHO1, INGX, IPO5P1,
IRGQ, IZUMO2, KCNG4, KCNJ14, KIR3DX1, KIRREL3, KMT2C, KRT42P, KRTAP9-6, LAGE3P1, LHFPL5, LINC02210, LRIG2, LRRC36, LRRC57, LRRC74B, LYPD5, LYPD6B, MAGI2, MAPKAPK5, MARK2P5, MBD5, MCF2L2, MDM4, MED17,
METTL2A, METTL2B, MGA, MORN3, MPV17L, MRI1, MRLN, MRPS17P1, MSH5, MTCO1P25, MTFMT, MTND4P30, MTRNR2L1, MTRNR2L4, MTRNR2L8, MYCBPAP, NCMAP, NECAB2, NEK5, NICN1, NMNAT1, NMNAT1P2, NOCT, NOL9, NOS2P3,
NPFFR1, NUGGC, NUP155, NUP43, OLA1P2, OLA1P3, OPA3, OPHN1, OPRD1, OR4C11, OR7D2, ORC6, OTUD6A, PACRGL, PCDH11Y, PCDHA10, PCDHA4, PCDHB13, PCDHGA6, PCDHGA8, PDE4C, PDZD7, PEX26, PKD1L2, PKD2L2,
PLCG2, PLLP, PPFIA1, PPP5D1P, PRDM5, PRR19, PSPN, QRICH2, RAD51D, RDH13, RGPD5, RNFT2, RPL21P23, RPL29P25, RPP14, RPS20P22, RPS6KA5, RPS6P20, SBF2, SCAI, SCIN, SFT2D2, SFXN2, SH2D3A, SIGLEC11,
SKA1, SLC14A2, SLC15A2, SLC1A6, SLC35E2A, SLC35E3, SLC36A2, SLC36A3, SLC52A1, SLC60A2, SLC7A14, SLC9A4, SLC9B1, SMAD2, SPATA6L, SPC24, SPIRE2, SPRY3, SPRYD4, STAU2, STMND1, SUMO2P15, TACC2, TAF8, TAS2R41,
TAS2R42, TCEANC2, TCF23, TCTN2, TIGD1, TLCD2, TLCD3B, TMEM192, TMEM213, TMEM266, TMEM78, TOR1AIP2, TRAPPC8, TRIM72, TRIM73, TSEN2, TSLIG3C, TSPAN10, TTC3P1, TUBD1, TYW5, USHBP1, VPS13B, WDR73, WTIP,
XPNPEP3, ZBED6, ZBTB3, ZBTB37, ZBTB8A, ZBTB8B, ZFP14, ZIK1P1, ZMYM6, ZNF124, ZNF264, ZNF283, ZNF292, ZNF320, ZNF382, ZNF383, ZNF417, ZNF431, ZNF445, ZNF460, ZNF483, ZNF490, ZNF506, ZNF527, ZNF554,
ZNF556, ZNF557, ZNF587, ZNF594, ZNF620, ZNF665, ZNF674, ZNF675, ZNF70, ZNF713, ZNF714, ZNF716, ZNF724, ZNF726, ZNF766, ZNF774, ZNF793, ZNF8, ZNF814, ZNF829, ZNF843, ZNF850, ZNF891, ZNF969P, ZNF99

Kinase: POMK (protein O-mannose kinase)
